Organism: Homo sapiens
Source: Enrichr library PhenGenI Association 2021
Set type: genes mapped to variants associated with a trait
Resource: https://www.ncbi.nlm.nih.gov/gap/phegeni

Genes (49):
BRINP3 CA10 CDC7 CDH13 CDH23 CDH8 DCC DHRS1 ERG FEN1P1 FRG1 GDNF-AS1 GNG5P5 HELQ HMCN1 HTR2A-AS1 KSR2 LINC01262 LINC01423 LOC100128993 LOC101928446 LOC101929085 LOC284080 LRRC4C MIR548F1
MIR569 MRPS18C MSC-AS1 MTMR9 MTRNR2L5 OTUD3 PAX6-AS1 PCDH17 PDE10A PLD1 PRDX4P2 PRG4 RBFOX1 RCN1 RNF186 RPL18P8 RPL31P53 RPL7AP23 RPS27AP16 SETP6 SPATA20P1 TACC2 VPS13B WSCD2

Set: Extraversion (Psychology)
